Organism: Homo sapiens
Source: Enrichr library Rare Diseases AutoRIF ARCHS4 Predictions
Set type: genes associated with a disease
Resource: https://amp.pharm.mssm.edu/geneshot/

Genes (200):
A2M, ABCC2, ABCD1, ABCG5, ABCG8, ABHD12, ACIN1, ACP5, ACSL4, ACSM5, ADH6, AFM, AGT, AHCY, AHSG, ALDH4A1, AMBP, ANG, ANGPTL3, APOA2, APOA5, APOB, APOC1, APOC2, APOC3,
APOC4-APOC2, APOE, APOH, APOM, ARHGEF10L, ARHGEF11, ASGR1, ASGR2, ATRN, BPIFB2, C1QA, C1QC, C2, C2orf72, C4A, C4B_2, C5, C8A, C8B, CAPG, CD14, CD163, CFB, CFI, CLDN6,
COL18A1, COL27A1, CP, CPB2, CREG1, CSF1R, CTSB, CTSD, CTSZ, CYFIP1, CYP27A1, CYP2C9, DOT1L, DUSP9, EMILIN2, EPHX1, EPOP, F11, F11R, F2, F5, F7, FCGRT, FGA, FGB,
FGFR4, FGG, FGL1, FMO5, FRAS1, FTCD, FTL, FUCA1, G6PC1, GAA, GJB1, GLDC, GLUD1, GLYCTK, GM2A, GPC3, GPT2, GRN, HGD, HGFAC, HNF4A, HNMT, HP, HPD, HPN,
HPR, HPX, HYAL1, IFI30, IGFBP1, ISY1-RAB43, ITIH1, ITIH2, ITIH3, ITIH4, KHNYN, KNG1, LAMP1, LGMN, LHFPL2, LIN28A, MAN2B1, MAT1A, MBL2, MERTK, MGAT1, MOGS, MST1, MST1P2, MTND4P20,
MYO9B, NACC1, NECTIN2, NOP9, NUCB1, OGFR, ORM1, ORM2, PAH, PBX2, PCK2, PIPOX, PLEKHO2, PLG, POR, PROC, PRODH2, PSAP, PTBP1, QPRT, RAB17, RAB7B, RCC2, RNASE1, RRBP1,
SAA4, SELENOP, SEMA4G, SEPHS1, SEPHS2, SEPTIN9, SERPINA1, SERPINA11, SERPINA3, SERPINA4, SERPINA5, SERPINA7, SERPIND1, SERPINF2, SIGLEC1, SLC13A5, SLC15A3, SLC17A9, SLC22A1, SLC26A6, SLC2A2, SLC38A3, SLC39A14, SLCO1B1, SLCO2B1,
SMLR1, SNTB1, SRC, ST6GAL1, STAB1, TDO2, TF, TJP2, TKT, TMEM51, TREM2, TRIM28, TRIM71, TTYH3, UGT1A3, UGT2B10, UGT2B7, UNC93A, VAV2, VRTN, VSIG4, VTN, WDR81, XXBAC-BPG116M5.17, ZSCAN10

Set: Polyembryoma
